Organism: Homo sapiens
Source: miEAA, GO Annotations indirect mature

microRNAs (2):
hsa-miR-10b-5p, hsa-miR-16-5p

microRNA set: regulation of gap junction assembly (GO:1903596)
